regulation of protein autoubiquitination (GO:1902498)
Mus musculus, miEAA, GO Annotations indirect mature

microRNAs (6):
- mmu-miR-149-5p
- mmu-miR-181a-5p
- mmu-miR-338-5p
- mmu-miR-466f-3p
- mmu-miR-590-3p
- mmu-miR-693-3p
